# withdrawal disorder

Organism: Homo sapiens
Source: Harmonizome dataset DISEASES Text-mining Gene-Disease Association Evidence Scores
Set type: disease
Association: gene-disease associations from automated text-mining of biomedical literature
Measurement: association by text-mining

A substance-related disorder that occurs upon the abrupt discontinuation/separation or a decrease in dosage of the intake of medications, recreational drugs, and alcohol. (Human Disease Ontology, DOID_0060001)

Genes (123):
- OPRM1 (opioid receptor mu 1)
- GABBR1 (gamma-aminobutyric acid type B receptor subunit 1)
- DBI (diazepam binding inhibitor, acyl-CoA binding protein)
- FOS (Fos proto-oncogene, AP-1 transcription factor subunit)
- PDYN (prodynorphin)
- CNR1 (cannabinoid receptor 1)
- CRH (corticotropin releasing hormone)
- KLK3 (kallikrein related peptidase 3)
- NPFF (neuropeptide FF-amide peptide precursor)
- AR (androgen receptor)
- POMC (proopiomelanocortin)
- ADCY2 (adenylate cyclase 2)
- MME (membrane metalloendopeptidase)
- MLST8 (MTOR associated protein MLST8)
- CCK (cholecystokinin)
- CHRNA4 (cholinergic receptor nicotinic alpha 4 subunit)
- PENK (proenkephalin)
- HCRTR1 (hypocretin receptor 1)
- PRLHR (prolactin releasing hormone receptor)
- NPS (neuropeptide S)
- HCRTR2 (hypocretin receptor 2)
- PNOC (prepronociceptin)
- NPY (neuropeptide Y)
- HCRT (hypocretin neuropeptide precursor)
- TH (tyrosine hydroxylase)
- TNRC6A (trinucleotide repeat containing adaptor 6A)
- HTR1A (5-hydroxytryptamine receptor 1A)
- TF (transferrin)
- KCNJ9 (potassium inwardly rectifying channel subfamily J member 9)
- GRM2 (glutamate metabotropic receptor 2)
- CALM3 (calmodulin 3)
- CALM2 (calmodulin 2)
- CCKBR (cholecystokinin B receptor)
- CALM1 (calmodulin 1)
- OXR1 (oxidation resistance 1)
- MASTL (microtubule associated serine/threonine kinase like)
- ACP4 (acid phosphatase 4)
- GGT1 (gamma-glutamyltransferase 1)
- GRM4 (glutamate metabotropic receptor 4)
- SP6 (Sp6 transcription factor)
- OPRL1 (opioid related nociceptin receptor 1)
- CRCP (CGRP receptor component)
- ADORA1 (adenosine A1 receptor)
- DRD2 (dopamine receptor D2)
- TADA3 (transcriptional adaptor 3)
- GRK5 (G protein-coupled receptor kinase 5)
- PRLH (prolactin releasing hormone)
- BET1 (Bet1 golgi vesicular membrane trafficking protein)
- TDO2 (tryptophan 2,3-dioxygenase)
- NLE1 (notchless homolog 1)
- SLC23A1 (solute carrier family 23 member 1)
- CALCA (calcitonin related polypeptide alpha)
- EPRS1 (glutamyl-prolyl-tRNA synthetase 1)
- MAOB (monoamine oxidase B)
- FAAH (fatty acid amide hydrolase)
- GRIN1 (glutamate ionotropic receptor NMDA type subunit 1)
- ARC (activity regulated cytoskeleton associated protein)
- ABAT (4-aminobutyrate aminotransferase)
- TAC1 (tachykinin precursor 1)
- GGT2P (gamma-glutamyltransferase 2, pseudogene)
- CAMK2G (calcium/calmodulin dependent protein kinase II gamma)
- MGAM (maltase-glucoamylase)
- KARS1 (lysyl-tRNA synthetase 1)
- CREB1 (cAMP responsive element binding protein 1)
- UCN3 (urocortin 3)
- CRHR1 (corticotropin releasing hormone receptor 1)
- ANKK1 (ankyrin repeat and kinase domain containing 1)
- FBXW2 (F-box and WD repeat domain containing 2)
- GRIA1 (glutamate ionotropic receptor AMPA type subunit 1)
- LY96 (lymphocyte antigen 96)
- MGLL (monoglyceride lipase)
- GRIN2A (glutamate ionotropic receptor NMDA type subunit 2A)
- IGLV2-8 (immunoglobulin lambda variable 2-8)
- OXT (oxytocin/neurophysin I prepropeptide)
- DYNC1I2 (dynein cytoplasmic 1 intermediate chain 2)
- CSNK2A1 (casein kinase 2 alpha 1)
- ALDH2 (aldehyde dehydrogenase 2 family member)
- ADH5 (alcohol dehydrogenase 5 (class III), chi polypeptide)
- FDX1 (ferredoxin 1)
- MAEA (macrophage erythroblast attacher, E3 ubiquitin ligase)
- AP1M2 (adaptor related protein complex 1 subunit mu 2)
- TACR1 (tachykinin receptor 1)
- FLCN (folliculin)
- GNRH1 (gonadotropin releasing hormone 1)
- DLG4 (discs large MAGUK scaffold protein 4)
- ABCB1 (ATP binding cassette subfamily B member 1)
- AP2M1 (adaptor related protein complex 2 subunit mu 1)
- GRIN2B (glutamate ionotropic receptor NMDA type subunit 2B)
- ACOT13 (acyl-CoA thioesterase 13)
- FKBP5 (FKBP prolyl isomerase 5)
- NOL3 (nucleolar protein 3)
- PTK7 (protein tyrosine kinase 7 (inactive))
- RPIA (ribose 5-phosphate isomerase A)
- PCSK7 (proprotein convertase subtilisin/kexin type 7)
- MAOA (monoamine oxidase A)
- ADRA2A (adrenoceptor alpha 2A)
- ADH4 (alcohol dehydrogenase 4 (class II), pi polypeptide)
- SNRPD1 (small nuclear ribonucleoprotein D1 polypeptide)
- FGD1 (FYVE, RhoGEF and PH domain containing 1)
- NDUFB11 (NADH:ubiquinone oxidoreductase subunit B11)
- NRL (neural retina leucine zipper)
- NR4A1 (nuclear receptor subfamily 4 group A member 1)
- FADS2 (fatty acid desaturase 2)
- FOLH1 (folate hydrolase 1)
- PRL (prolactin)
- CYP1A2 (cytochrome P450 family 1 subfamily A member 2)
- NPR1 (natriuretic peptide receptor 1)
- GUCY2C (guanylate cyclase 2C)
- SLC6A4 (solute carrier family 6 member 4)
- CYP3A4 (cytochrome P450 family 3 subfamily A member 4)
- FLT1 (fms related receptor tyrosine kinase 1)
- MAN2A1 (mannosidase alpha class 2A member 1)
- NOCT (nocturnin)
- PPP4C (protein phosphatase 4 catalytic subunit)
- TRH (thyrotropin releasing hormone)
- TRAF3 (TNF receptor associated factor 3)
- OXTR (oxytocin receptor)
- COMT (catechol-O-methyltransferase)
- CYP2D7 (cytochrome P450 family 2 subfamily D member 7 (gene/pseudogene))
- CYP2D6 (cytochrome P450 family 2 subfamily D member 6 (gene/pseudogene))
- ACTN4 (actinin alpha 4)
- SULT2A1 (sulfotransferase family 2A member 1)
- NOS2 (nitric oxide synthase 2)
